peroxisome proliferator activated receptor signaling pathway
Gallus gallus, Gene Ontology annotations

A nuclear receptor-mediated signaling pathway initiated by a ligand binding to an intracellular peroxisome proliferator activated receptor (alpha, beta or gamma) of the nuclear receptor protein family, and ending with regulation of a downstream cellular process, e.g. transcription.

Identifier: GO:0035357
Synonyms: peroxisome proliferator activated receptor signalling pathway; peroxisome proliferator-activated receptor signaling pathway; PPAR signaling pathway
Parent terms: is a nuclear receptor-mediated signaling pathway
Aspect: biological process
Evidence codes: IBA biological aspect of ancestor; IEA electronic annotation; ISS sequence or structural similarity

Genes annotated directly (4):
- ACTN4 (actinin, alpha 4): involved in, IEA; ISS
- FAM120B (family with sequence similarity 120B): involved in, IBA
- PPARA (peroxisome proliferator activated receptor alpha): involved in, IEA
- RXRA (retinoid X receptor alpha): involved in, IEA
